Transcription factor: EMX2 (empty spiracles homeobox 2)
Species: Homo sapiens
Database: ChEA3 tissue library, osteoblast
Content: genes co-expressed with the factor in samples of this tissue

Co-expressed genes (300):
MSANTD3-TMEFF1, VSTM4, EIF4E3, CMPK1, VAMP3, SYPL1, MTPN, AC018892.3, PABPC5, RP11-468E2.1, ADCY1, GLYAT, ATP2B4, USP27X, ARPC5, RP11-43P5.1, RPGRIP1, NKAPL, CTTNBP2, GET1, UBE2K, EFR3B, RP11-529A4.7, ETV3, VPS4B,
TOMM20, WDR47, FHAD1, PCDH17, RAB14, UBLCP1, DNAJC3, XG, TAF13, ANO6, RWDD4, AC004386.4, TBR1, MINDY3, RP11-111K18.1, FOXB1, AIDA, LANCL3, MBTPS2, NFIL3, TMOD2, IFNL3P1, HMGN1P14, CNKSR2, SBDS,
ACBD5, HNF1B, RP11-350G24.2, FABP5P3, RAB10, OR8B5P, SMURF2, RP2, GNPDA2, DGKI, PPP3R1, ARFIP1, PRKG1, ZFR, VPS26A, ELAVL3, NOVA1, RAB6A, YY2, ABC7-42418200C9.1, FKBP9P1, CTD-2207O23.12, ADRB1, AP3S1, FGF8,
GMFB, NPTXR, FEM1C, SGCZ, RP11-302K17.3, YWHAG, UBTFL9, CCIN, TRPA1, WWP1, MSX1, GCM1, GOLIM4, KLF6, RAP1A, DPY19L1, XYLT1, LRTM1, STK17A, PPM1N, KPNA3, SCOC, MAP9, PPTC7, UBE2Q2,
OPRK1, SLC25A48, GSPT2, GAS2, RP11-93O17.2, CALU, RNF14, DPP6, POPDC3, MINAR2, BAMBI, PAFAH1B1, RRAGC, PLEKHA8P1, GRIA4, ELMOD2, USP12, EN1, KRCC1, SUCLA2, BPGM, RAB18, RPL39P34, CELF4, AC006116.27,
UFM1, LRIF1, DPY19L2P5, LRP4, KLF3, CCDC47, SMIM13, ZNF807P, PYROXD1, AKT3, ADAMTS18, CCNY, ADSS2, CDC42P2, AC006449.1, AC006449.2, ARL8B, MTMR9, HIVEP1, KIFAP3, TRMT1L, BCDIN3D, PICALM, TFCP2, LILRB1,
ERBB4, KLHL20, STX12, KCNA1, ZIC4, SMIM15, SACM1L, MAP1B, KLLN, ABCA11P, USP7, SEZ6L, BMAL1, TTC3P1, KBTBD11, GNG12, ACTR2, STXBP3, AC073055.2, AC091493.1, PDIK1L, ZBTB21, RP4-756H11.5, TEDDM1, ANKS1B,
IMPG1, ZBTB2, MSI1, CEP15, ARL6, MTHFD2P1, EML1, AZIN1, TMEM181, MOB1B, PPP2CB, UGDH, UPRT, TMEM167A, TMEM132B, CDH13, RP11-113I24.1, MAN2A1, OSTF1, TMEM128, INHBA, MROH9, CAMSAP2, ZHX1, CTNND2,
STMP1, ACTRT3, NMUR2, SH3GLB1, THSD4, ZNF542P, DLD, SGCD, AC108463.2, OCRL, SPESP1, DPY19L2P4, OTUD7A, PUM2, SMAD7, EDA, SMIM14, ZMYND11, CDH19, AC008686.1, ZNF569, ERC1, ATL1, PPP2R5E, TMEM167B,
TM9SF3, GRM3, CHMP2B, DOK6, FEZ1, ZNF271P, PAK2, PALM2AKAP2, RIC8B, PABIR1, VKORC1L1, ZNF706, GNPNAT1, EIF1AX, CRB1, MBLAC2, MOB4, ROCK2, CCDC82, PNPLA8, SCP2, ABCB10, RP4-657E11.10, CDC73, GPR35,
RMDN1, ATP6V0E1, STOX2, ZMPSTE24, RP11-529K1.3, RASSF8, RAB31, STS, CBFB, RPS3AP46, NAP1L3, DOK5, LRRCC1, ZNF180, KCND3, CTD-2021K4.1, EXOC5, CCDC126, DIRC3, GAREM1, STX2, CAB39, SEC22C, ANXA1, EMC2,
RAB28, GRIA3, RPS9P1, RP11-114F3.2, ADAMTS2, ZNF705A, SLC33A1, SLC71A2, CD47, ABHD13, USP16, CDC37L1, XRCC4, INSYN1, AF165138.7, RIPK4, KHDRBS2, SLC36A4, HTRA3, CCND2, CMAS, CHMP3, FFAR2, TIMP2, RP11-15J10.1
